# mucolipidosis II alpha/beta

Organism: Rattus norvegicus
Source: Alliance of Genome Resources disease annotations
Evidence codes: IEA electronic annotation

A mucolipidosis that is characterized by short stature, skeletal abnormalities, cardiomegaly, and developmental delay, caused by a defect in proper lysosomal enzyme phosphorylation and localization, which results in accumulation of lysosomal substrates, and that has material basis in homozygous or compound heterozygous mutation in the GNPTAB gene.

Associated genes (1):
- Gnptab (N-acetylglucosamine-1-phosphate transferase subunits alpha and beta): implicated via orthology, IEA based on GNPTAB (Hsa), Gnptab (Mmu), gnptab (Dre)

Identifier: DOID:0080070
Synonyms: ICD; I-cell disease; I-cell diseases; inclusion-cell disease; mcolipidosis II alpha/beta; ML II
Parent terms: is a mucolipidosis; is a glycoproteinosis; is a Multiple Abnormalities
